Gene list: Paranodal junction
Species: Homo sapiens
Database: Enrichr library Jensen COMPARTMENTS
Set type: proteins located in a subcellular compartment
Resource: http://compartments.jensenlab.org/

Genes (49):
- BCAN (brevican)
- ADAM22 (ADAM metallopeptidase domain 22)
- GJC2 (gap junction protein gamma 2)
- ADD2 (adducin 2)
- KCNA1 (potassium voltage-gated channel subfamily A member 1)
- CNTN1 (contactin 1)
- PLP1 (proteolipid protein 1)
- WHRN (whirlin)
- DLG2 (discs large MAGUK scaffold protein 2)
- SPTBN4 (spectrin beta, non-erythrocytic 4)
- PTPRB (protein tyrosine phosphatase receptor type B)
- SPTBN1 (spectrin beta, non-erythrocytic 1)
- GPNMB (glycoprotein nmb)
- NFASC (neurofascin)
- KCNAB2 (potassium voltage-gated channel subfamily A regulatory beta subunit 2)
- EPB41 (erythrocyte membrane protein band 4.1)
- SCN8A (sodium voltage-gated channel alpha subunit 8)
- DCUN1D2 (defective in cullin neddylation 1 domain containing 2)
- NTN1 (netrin 1)
- KCNA2 (potassium voltage-gated channel subfamily A member 2)
- SHPK (sedoheptulokinase)
- SPTAN1 (spectrin alpha, non-erythrocytic 1)
- MSN (moesin)
- SALL1 (spalt like transcription factor 1)
- MARCHF7 (membrane associated ring-CH-type finger 7)
- SEPTIN2 (septin 2)
- XK (X-linked Kx blood group antigen, Kell and VPS13A binding protein)
- RTN4R (reticulon 4 receptor)
- HEPACAM (hepatic and glial cell adhesion molecule)
- RDX (radixin)
- CMAS (cytidine monophosphate N-acetylneuraminic acid synthetase)
- NEDD8 (NEDD8 ubiquitin like modifier)
- CNTNAP1 (contactin associated protein 1)
- CNTNAP2 (contactin associated protein 2)
- MRO (maestro)
- CNTN2 (contactin 2)
- SH3GL1 (SH3 domain containing GRB2 like 1, endophilin A2)
- NRCAM (neuronal cell adhesion molecule)
- EPB41L3 (erythrocyte membrane protein band 4.1 like 3)
- ANK3 (ankyrin 3)
- EPB41L2 (erythrocyte membrane protein band 4.1 like 2)
- GLDN (gliomedin)
- GAL3ST1 (galactose-3-O-sulfotransferase 1)
- CKAP4 (cytoskeleton associated protein 4)
- EZR (ezrin)
- PTPRZ1 (protein tyrosine phosphatase receptor type Z1)
- ANK2 (ankyrin 2)
- MAG (myelin associated glycoprotein)
- PMP22 (peripheral myelin protein 22)
